cytoskeletal
Homo sapiens, Harmonizome dataset GeneRIF Biological Term Annotations

Set type: biological term
Association: gene-biological term associations from literature-supported statements describing functions of genes
Measurement: association by literature curation

Genes (353):
TPX2, RAD50, RMDN3, PALLD, TBC1D10A, ARHGAP1, SH3BP1, RELN, ITGAL, FHOD1, MARK2, GSK3B, PTH1R, CRYBB1, PPP1R12A, NCKIPSD, SH2B1, TGM1, TGFB1, RASGRF1, VASP, MATR3, RBBP4, PTPN6, ANTXR1,
JAK3, TGM2, ADORA2A, CFTR, OCLN, RNF5, FHL2, BCL2, MIR10B, TPM4, GDNF, TSGA10, ERBB2, GABPA, PRKD1, RIC8A, ANK1, ACTR2, FLNA, PLXND1, PREX1, LCK, CD36, GP5, ACTN4,
CTSK, CDH1, MARK1, RND3, CDH5, PAK4, CDKN1A, HSPB6, CD151, PFN1, ITGA5, BRMS1, RBM4, SRC, GAN, CAMK2D, ARHGEF7, HDAC6, FYN, F2R, TP73, ENG, NCK1, VPS13A, ITGAX,
PPP1R14A, CD4, PPP3CA, MYC, EFNB1, SYNE3, CMA1, CALD1, CHN2, NET1, AIMP1, RAC1, PATJ, EGFR, IMMT, MERTK, MRTFA, FLNB, ARHGEF12, TRPM7, INS, KRT20, ATXN7, ABL2, INPPL1,
ASAP3, AKT1, BCAR3, ABRA, PAK1, CEACAM1, NOX4, PLEC, CXCR4, FSCN1, ITGB3, CCN2, PKP4, HMGB1, ITGA3, SPHK1, SORBS3, GJA8, NCF1C, TNS3, ROCK1, ACTRT2, ITGA2B, HIF1A, NOTCH1,
ACTR3, DMD, ITGB2, EPHA4, DES, RHOA, SH3KBP1, LIMK1, PIN1, ICAM1, NCF4, APC, FN1, CYBB, PRKCQ, MMP14, GJA5, SEMA3E, FKBP1A, CYBA, BLNK, ITGAM, ACTB, SPTBN1, ARHGEF6,
HTRA2, SSH1, ELK1, STK4, ARHGDIB, GJA1, LASP1, CTTN, IQGAP1, NPPB, MUC1, PTEN, MIF, RPS6KB1, VAV2, ACTN1, LGALS8, S100B, VIM, P2RX1, P2RY2, SNCA, FLNC, MAPK3, TMEM8B,
CD44, PRKAA1, PPP1R9B, FBLIM1, LRRK2, LDB3, GP9, GJB1, ACTA2, PLCG1, POLDIP2, GIT1, WNT11, DAAM1, IL1B, PRKACA, ACTG1, SMAD3, TNFSF13B, ATXN2, PXN, RAF1, TUBB3, SH3BP2, DLC1,
DSTN, MAPK14, MIR124-1, MAP2K6, PRKCA, BCR, RET, TRIP10, WASF2, DBNL, PRKCD, F2RL1, RHOD, ARHGEF4, BUB1, CCM2, EZR, CLEC4C, LPP, MAPK8, CLASP1, LSP1, CTNNB1, MRTFB, EPB41,
RHOJ, TIAM1, ARL4A, RIPOR2, ABI1, APP, ARHGEF2, WAS, CCNA2, NF1, CYFIP1, ILK, SDC2, GSN, PDIA2, CDH2, GAPDH, NOX1, SYNM, NECTIN1, RASGRF2, KIF18A, LMNB1, PRKCE, MTOR,
SPATA13, FCGR3A, DBN1, SORBS2, GATA1, GAB2, CXCL8, IQGAP2, ITGA4, TIAM2, APOH, PTPRJ, ALOX12, ABL1, ERG, ITGB1, CD82, PRNP, LAMA3, SST, PFN2, CRKL, RACK1, TIMP1, LRPPRC,
CD63, ROCK2, ACTRT1, P4HB, CDK5, CFL1, TBC1D21, PARVB, TNS2, VCAM1, SDC4, HTR2C, TRIP6, CRYGS, CCR5, SORBS1, PTK2, MYLK, ZYX, APBB1IP, MRC2, NEWENTRY, MAP3K1, ELAVL1, PAK2,
VWF, STK3, RASSF5, TUBA4A, HTT, PKD2, NCF2, CD28, EPHA2, KIAA0513, TRPV1, PDCL3, FERMT3, SLC9A1, MAPK1, PROC, SDC1, PDCD1, ST14, CLEC9A, MIR145, BTK, EEF1A2, KRT8, MTSS1,
S1PR1, PDE3A, ARHGAP45, EPHB1, ATP2B4, CDC42, PAEP, PLXNB1, ITGAV, CLU, DNAAF4, ACAP1, GIT2, SYK, ECSCR, GJC1, PLCG2, MAP2K3, GNAO1, KRAS, SLPI, RAC2, F2, MAPT, PROCR,
SRF, WASF1, LEP
